Transcription factor: Sp1 (trans-acting transcription factor 1) (part 2 of 2)
Species: Mus musculus
Database: TFLink, small-scale evidence

Targets, continued:
- Mdh2: chromatin immunoprecipitation assay, inferred by curator [GTRD, TRED]; PMID 27924024, 17202159
- Me1: inferred by curator [TRRUST]; PMID 9872397, 29087512
- Mertk: chromatin immunoprecipitation assay, inferred by curator [GTRD, TRED, TRRUST]; PMID 17202159, 29087512, 12153576, 27924024
- Met: inferred by curator [TRRUST]; PMID 10713700, 12473536, 29087512, 12569082, 21831840; chromatin immunoprecipitation assay, inferred by curator [GTRD, TRED]; inferred by curator [TRED]; PMID 27924024, 17202159
- Mfn2: chromatin immunoprecipitation assay, inferred by curator [GTRD, TRRUST]; PMID 22253285, 29087512, 27924024
- Mgarp: chromatin immunoprecipitation assay, inferred by curator [GTRD, TRRUST]; PMID 23209644, 29087512, 27924024
- Mgp: chromatin immunoprecipitation assay, inferred by curator [GTRD, TRRUST]; PMID 29087512, 19306294, 27924024
- Mgst1 (microsomal glutathione S-transferase 1): inferred by curator [TRRUST]; PMID 29087512, 21216258
- Mif: chromatin immunoprecipitation assay, inferred by curator [GTRD, TRRUST]; PMID 19747950, 29087512, 27924024
- Mmp2: chromatin immunoprecipitation assay, inferred by curator [GTRD, TRED, TRRUST]; PMID 17202159, 19770485, 29087512, 27924024
- Mmp28: inferred by curator [TRRUST]; chromatin immunoprecipitation assay, inferred by curator [GTRD, TRRUST]; PMID 11574168, 29087512, 27924024; chromatin immunoprecipitation assay, inferred by curator [GTRD, TRED, TRRUST]; PMID 17202159, 11574168, 29087512, 27924024
- Mmp9 (matrix metallopeptidase 9): chromatin immunoprecipitation assay, inferred by curator [GTRD, TRED, TRRUST]; PMID 8226872, 17202159, 29087512, 27924024
- Mrc1: inferred by curator [TRRUST]; PMID 29087512, 9354684
- Msx1: chromatin immunoprecipitation assay, inferred by curator [GTRD, TRED]; PMID 27924024, 17202159
- Mt1: chromatin immunoprecipitation assay, inferred by curator [GTRD, TRED]; PMID 27924024, 17202159
- Mt3 (metallothionein 3): inferred by curator [TRED]; PMID 17202159
- Mta2 (metastasis-associated gene family, member 2): chromatin immunoprecipitation assay, inferred by curator [GTRD, TRRUST]; PMID 11368903, 29087512, 27924024
- Mtch1: chromatin immunoprecipitation assay, inferred by curator [GTRD, TRED]; PMID 27924024, 17202159
- Muc5ac (mucin 5, subtypes A and C, tracheobronchial/gastric): inferred by curator [TRRUST]; PMID 14570593, 29087512; inferred by curator [TRRUST]; PMID 14570593, 29087512; inferred by curator [TRRUST]; PMID 14570593, 29087512
- Myb (Myb proto-oncogene, transcription factor): inferred by curator [TRRUST]; PMID 29087512, 2481264, 10567569
- Myc: chromatin immunoprecipitation assay, inferred by curator [GTRD, TRED, TRRUST]; PMID 12153142, 17202159, 29087512, 27924024
- Myh11: inferred by curator [TRRUST]; PMID 8635248, 29087512; inferred by curator [TRED]; PMID 17202159
- Myh2: inferred by curator [TRED]; PMID 17202159
- Myod1: chromatin immunoprecipitation assay, inferred by curator [GTRD, TRED]; PMID 27924024, 17202159
- Naa16: inferred by curator [TRRUST]; PMID 12904181, 29087512
- Nanog: chromatin immunoprecipitation assay, inferred by curator [GTRD, TRRUST]; PMID 27924024, 29087512, 16541131
- Nanos3: inferred by curator [TRRUST]; PMID 15180995, 12089157, 18252813, 29087512
- Napepld: chromatin immunoprecipitation assay, inferred by curator [GTRD, TRRUST]; PMID 27924024, 29087512, 21233218
- Nat2: chromatin immunoprecipitation assay, inferred by curator [GTRD, TRRUST]; PMID 12904181, 29087512, 27924024
- Ncam1: inferred by curator [TRED]; PMID 17202159
- Ndrg1: chromatin immunoprecipitation assay, inferred by curator [GTRD, TRRUST]; PMID 29087512, 17909017, 27924024
- Nectin2: chromatin immunoprecipitation assay, inferred by curator [GTRD, TRRUST]; PMID 16250013, 29087512, 27924024
- Nefm: inferred by curator [TRED]; PMID 17202159
- Nes: chromatin immunoprecipitation assay, inferred by curator [GTRD, TRED, TRRUST]; PMID 15135078, 17202159, 29087512, 27924024
- Neu1 (neuraminidase 1): chromatin immunoprecipitation assay, inferred by curator [GTRD, TRED]; PMID 27924024, 17202159
- Neurl1a: chromatin immunoprecipitation assay, inferred by curator [GTRD, TRED]; PMID 27924024, 17202159
- Nf1: chromatin immunoprecipitation assay, inferred by curator [GTRD, TRED, TRRUST]; PMID 10435592, 17202159, 29087512, 27924024
- Nfatc1: inferred by curator [TRRUST]; PMID 18156209, 29087512
- Ngb: inferred by curator [TRRUST]; PMID 29087512, 22239089
- Ngfr: inferred by curator [TRRUST]; PMID 21105874, 29087512
- Nkx2-1: inferred by curator [TRRUST]; PMID 15264213, 29087512
- Nkx3-1: chromatin immunoprecipitation assay, inferred by curator [GTRD, TRED]; PMID 27924024, 17202159
- Nol3: chromatin immunoprecipitation assay, inferred by curator [GTRD, TRED]; PMID 27924024, 17202159
- Nos3: inferred by curator [TRRUST]; PMID 15180995, 12089157, 18252813, 29087512
- Notch1: chromatin immunoprecipitation assay, inferred by curator [GTRD, TRRUST]; PMID 24301524, 29087512, 27924024
- Npr1: chromatin immunoprecipitation assay, inferred by curator [GTRD, TRED, TRRUST]; PMID 24451378, 20864529, 27924024, 17202159, 29087512
- Nqo2: chromatin immunoprecipitation assay, inferred by curator [GTRD, TRED]; PMID 27924024, 17202159
- Nr1h2: chromatin immunoprecipitation assay, inferred by curator [GTRD, TRRUST]; PMID 10675617, 29087512, 27924024
- Nr1h3 (nuclear receptor subfamily 1, group H, member 3): chromatin immunoprecipitation assay, inferred by curator [GTRD, TRRUST]; PMID 10675617, 29087512, 27924024
- Nr4a3: inferred by curator [TRRUST]; PMID 29087512, 19843184, 9177279
- Nr5a1: inferred by curator [TRRUST]; PMID 29087512, 9013759
- Nrgn: inferred by curator [TRRUST]; PMID 29087512, 21068393
- Nrp1: inferred by curator [TRRUST]; PMID 19590177, 29087512
- Nup210: inferred by curator [TRED]; PMID 17202159
- Oprd1: inferred by curator [TRED, TRRUST]; PMID 17202159, 11455020, 29087512
- Oprk1 (opioid receptor, kappa 1): inferred by curator [TRRUST]; PMID 29087512, 12171913
- Oprm1: chromatin immunoprecipitation assay, inferred by curator [GTRD, TRRUST]; PMID 29087512, 9765304, 27924024, 12670713
- Or1x2: inferred by curator [TRED]; PMID 17202159
- Parg: chromatin immunoprecipitation assay, inferred by curator [GTRD, TRRUST]; PMID 29087512, 22915039, 27924024
- Parp1: inferred by curator [TRRUST]; PMID 29087512, 17961220
- Pax8: inferred by curator [TRED]; PMID 17202159
- Pcyt1a: chromatin immunoprecipitation assay, inferred by curator [GTRD, TRED, TRRUST]; PMID 10744779, 12794070, 16484221, 15247247, 27924024, 17202159 and 3 more
- Pde6a: inferred by curator [TRRUST]; PMID 29087512, 9770645
- Pde6b: inferred by curator [TRRUST]; PMID 15781457, 29087512
- Pdia4: inferred by curator [TRED]; PMID 17202159
- Pdpn: inferred by curator [TRED]; PMID 17202159
- Pemt: chromatin immunoprecipitation assay, inferred by curator [GTRD, TRRUST]; PMID 27924024, 29087512, 20150657
- Penk (preproenkephalin): inferred by curator [TRED]; PMID 17202159
- Per1: chromatin immunoprecipitation assay, inferred by curator [GTRD, TRED]; PMID 27924024, 17202159
- Pgk1: chromatin immunoprecipitation assay, inferred by curator [GTRD, TRED]; PMID 27924024, 17202159
- Pgr: inferred by curator [TRRUST]; PMID 29087512, 20087433
- Phgdh: chromatin immunoprecipitation assay, inferred by curator [GTRD, TRRUST]; PMID 29087512, 27924024, 15139021
- Pkd1: chromatin immunoprecipitation assay, inferred by curator [GTRD, TRED, TRRUST]; PMID 17202159, 27924024, 29087512, 17890878
- Pkd2: chromatin immunoprecipitation assay, inferred by curator [GTRD, TRED]; PMID 27924024, 17202159
- Plaat3: chromatin immunoprecipitation assay, inferred by curator [GTRD, TRRUST]; PMID 29087512, 12054540, 27924024
- Plaat5 (phospholipase A and acyltransferase 5): inferred by curator [TRRUST]; PMID 29087512, 12054540
- Plat: chromatin immunoprecipitation assay, inferred by curator [GTRD, TRED]; PMID 27924024, 17202159
- Plau: chromatin immunoprecipitation assay, inferred by curator [GTRD, TRED]; PMID 27924024, 17202159
- Plaur: chromatin immunoprecipitation assay, inferred by curator [GTRD, TRRUST]; PMID 7929309, 29087512, 27924024
- Pld2: inferred by curator [TRRUST]; PMID 23898047, 29087512
- Pou5f1: inferred by curator [TRED, TRRUST]; PMID 10512200, 17202159, 29087512, 8152920
- Ppia: chromatin immunoprecipitation assay, inferred by curator [GTRD, TRED]; PMID 27924024, 17202159
- Ppm1a: chromatin immunoprecipitation assay, inferred by curator [GTRD, TRRUST]; PMID 29087512, 27924024, 10964515
- Prdx3: chromatin immunoprecipitation assay, inferred by curator [GTRD, TRED]; PMID 27924024, 17202159
- Prdx5: chromatin immunoprecipitation assay, inferred by curator [GTRD, TRRUST]; PMID 29087512, 27924024, 10395907
- Prdx6: inferred by curator [TRRUST]; PMID 29087512, 10395907
- Prf1: chromatin immunoprecipitation assay, inferred by curator [GTRD, TRED]; PMID 27924024, 17202159
- Prkar2b: chromatin immunoprecipitation assay, inferred by curator [GTRD, TRRUST]; PMID 1332964, 29087512, 27924024
- Prkra: chromatin immunoprecipitation assay, inferred by curator [GTRD, TRRUST]; PMID 16339759, 29087512, 27924024
- Prm2: inferred by curator [TRED]; PMID 17202159
- Proc: inferred by curator [TRRUST]; PMID 21745612, 29087512
- Prph: inferred by curator [TRED]; PMID 17202159
- Psap: chromatin immunoprecipitation assay, inferred by curator [GTRD, TRED]; PMID 27924024, 17202159
- Ptdss1: inferred by curator [TRRUST]; PMID 29087512, 21068393
- Ptger2: inferred by curator [TRED]; PMID 17202159
- Ptges2: chromatin immunoprecipitation assay, inferred by curator [GTRD, TRRUST]; PMID 17064959, 29087512, 27924024
- Ptgs1: chromatin immunoprecipitation assay, inferred by curator [GTRD, TRRUST]; PMID 12089157, 29087512, 27924024
- Ptgs2: chromatin immunoprecipitation assay, inferred by curator [GTRD, TRRUST]; PMID 29087512, 27924024, 17012241
- Pttg1: inferred by curator [TRED]; PMID 17202159
- Ptx3: inferred by curator [TRED]; PMID 17202159
- Rac2: inferred by curator [TRED, TRRUST]; PMID 17202159, 29087512, 10098607
- Rag2: inferred by curator [TRED]; PMID 17202159
- Rel: chromatin immunoprecipitation assay, inferred by curator [GTRD, TRED]; PMID 27924024, 17202159
- Ren1: inferred by curator [TRED, TRRUST]; PMID 14761860, 17202159, 29087512
- Rest: chromatin immunoprecipitation assay, inferred by curator [GTRD, TRRUST]; PMID 21179468, 29087512, 27924024
- Rgn: inferred by curator [TRED]; PMID 17202159
- Rho: inferred by curator [TRRUST]; PMID 15781457, 29087512
- Rhob: chromatin immunoprecipitation assay, inferred by curator [GTRD, TRED]; PMID 27924024, 17202159
- Rhox5: inferred by curator [TRRUST]; PMID 19285002, 29087512
- Riox2: chromatin immunoprecipitation assay, inferred by curator [GTRD, TRRUST]; PMID 24324617, 29087512, 27924024
- Rnf141: chromatin immunoprecipitation assay, inferred by curator [GTRD, TRRUST]; PMID 18584306, 29087512, 27924024
- Rnls (renalase, FAD-dependent amine oxidase): inferred by curator [TRRUST]; PMID 29087512, 25295465
- Runx2: chromatin immunoprecipitation assay, inferred by curator [GTRD, TRRUST]; PMID 19017640, 29087512, 27924024
- Scarb1: chromatin immunoprecipitation assay, inferred by curator [GTRD, TRRUST]; PMID 27924024, 29087512, 23192982
- Scd2: chromatin immunoprecipitation assay, inferred by curator [GTRD, TRED]; PMID 27924024, 17202159
- Sct (secretin): chromatin immunoprecipitation assay, inferred by curator [GTRD, TRRUST]; PMID 27924024, 29087512, 17875929
- Sell: inferred by curator [TRRUST]; PMID 19041738, 29087512
- Serpine1: inferred by curator [TRRUST]; PMID 17890327, 29087512
- Setdb1: chromatin immunoprecipitation assay, inferred by curator [GTRD, TRED]; PMID 27924024, 17202159; inferred by curator [TRRUST]; PMID 17142323, 29087512
- Sftpb: inferred by curator [TRRUST]; PMID 19096034, 29087512
- Sh3gl1: chromatin immunoprecipitation assay, inferred by curator [GTRD, TRRUST]; PMID 16990610, 29087512, 27924024
- Sirt1 (sirtuin 1): chromatin immunoprecipitation assay, inferred by curator [GTRD, TRRUST]; PMID 29087512, 23843607, 27924024, 21216258
- Six5: chromatin immunoprecipitation assay, inferred by curator [GTRD, TRED]; PMID 27924024, 17202159
- Skil: chromatin immunoprecipitation assay, inferred by curator [GTRD, TRRUST]; PMID 17625116, 29087512, 27924024
- Slc11a1: inferred by curator [TRRUST]; PMID 29087512, 12840021
- Slc19a1: chromatin immunoprecipitation assay, inferred by curator [GTRD, TRED]; PMID 27924024, 17202159
- Slc25a4: chromatin immunoprecipitation assay, inferred by curator [GTRD, TRRUST]; PMID 27924024, 29087512, 14720305
- Slc26a2: chromatin immunoprecipitation assay, inferred by curator [GTRD, TRED]; PMID 27924024, 17202159
- Slc2a1: chromatin immunoprecipitation assay, inferred by curator [GTRD, TRRUST]; PMID 18154738, 18249093, 29087512, 27924024
- Slc2a3: chromatin immunoprecipitation assay, inferred by curator [GTRD, TRRUST]; PMID 27924024, 29087512, 15054091
- Slc2a4: chromatin immunoprecipitation assay, inferred by curator [GTRD, TRED, TRRUST]; PMID 17202159, 27924024, 29087512, 22016564
- Slc38a1: chromatin immunoprecipitation assay, inferred by curator [GTRD, TRRUST]; PMID 12904181, 29087512, 27924024
- Slc3a2 (solute carrier family 3 (activators of dibasic and neutral amino acid transport), member 2): chromatin immunoprecipitation assay, inferred by curator [GTRD, TRRUST]; PMID 17023546, 29087512, 27924024
- Slc5a1 (solute carrier family 5 (sodium/glucose cotransporter), member 1): inferred by curator [TRRUST]; PMID 29087512, 20060848, 15664265
- Slc5a2: inferred by curator [TRRUST]; PMID 29087512, 20060848
- Slc6a4: inferred by curator [TRED]; PMID 17202159
- Slc7a5: chromatin immunoprecipitation assay, inferred by curator [GTRD, TRRUST]; PMID 17023546, 29087512, 27924024
- Slc9a2: inferred by curator [TRRUST]; PMID 29087512, 11287330; inferred by curator [TRRUST]; PMID 29087512, 11287330
- Sltm: chromatin immunoprecipitation assay, inferred by curator [GTRD, TRRUST]; PMID 10713700, 12473536, 27924024, 29087512, 12569082, 21831840
- Smad7: chromatin immunoprecipitation assay, inferred by curator [GTRD, TRRUST]; PMID 10843994, 29087512, 27924024
- Smarcc1: chromatin immunoprecipitation assay, inferred by curator [GTRD, TRRUST]; PMID 27924024, 29087512, 15187086
- Socs3: chromatin immunoprecipitation assay, inferred by curator [GTRD, TRRUST]; PMID 22311708, 27924024, 29087512, 18571793
- Sod2: chromatin immunoprecipitation assay, inferred by curator [GTRD, TRRUST]; PMID 22009531, 29087512, 27924024
- Sod3: chromatin immunoprecipitation assay, inferred by curator [GTRD, TRRUST]; PMID 27924024, 29087512, 15451065
- Sp1: chromatin immunoprecipitation assay, inferred by curator [GTRD, TRRUST]; PMID 29087512, 27924024, 9164849
- Sp4: inferred by curator [TRRUST]; PMID 11245974, 29087512
- Sparc: chromatin immunoprecipitation assay, inferred by curator [GTRD, TRRUST]; PMID 20687958, 29087512, 27924024
- Spi1: chromatin immunoprecipitation assay, inferred by curator [GTRD, TRED]; PMID 27924024, 17202159
- Spink1: inferred by curator [TRED]; PMID 17202159
- Src: chromatin immunoprecipitation assay, inferred by curator [GTRD, TRRUST]; PMID 29087512, 10625617, 27924024
- Srebf1: chromatin immunoprecipitation assay, inferred by curator [GTRD, TRRUST]; PMID 20179320, 10918064, 15462672, 27924024, 24458133, 29087512 and 1 more
- Srf: chromatin immunoprecipitation assay, inferred by curator [GTRD, TRED]; PMID 27924024, 17202159
- Sstr2: inferred by curator [TRED]; PMID 17202159
- St6galnac2: inferred by curator [TRED]; PMID 17202159
- St8sia1: inferred by curator [TRRUST]; PMID 29087512, 11098147
- Star: inferred by curator [TRRUST]; PMID 29087512, 10919277
- Stat3: chromatin immunoprecipitation assay, inferred by curator [GTRD, TRED]; PMID 27924024, 17202159
- Sult1a1: inferred by curator [TRRUST]; PMID 29087512, 9516473
- Syn2: chromatin immunoprecipitation assay, inferred by curator [GTRD, TRED, TRRUST]; PMID 17202159, 27924024, 29087512, 8034599
- Tagln: inferred by curator [TRED]; PMID 17202159
- Tal1 (T cell acute lymphocytic leukemia 1): chromatin immunoprecipitation assay, inferred by curator [GTRD, TRED, TRRUST]; PMID 17202159, 9786909, 29087512, 27924024
- Tapbp: inferred by curator [TRED]; PMID 17202159
- Tbxa2r: chromatin immunoprecipitation assay, inferred by curator [GTRD, TRED]; PMID 27924024, 17202159
- Tead2: chromatin immunoprecipitation assay, inferred by curator [GTRD, TRED]; PMID 27924024, 17202159
- Tec: inferred by curator [TRRUST]; PMID 29087512, 19843184, 9177279
- Tert: chromatin immunoprecipitation assay, inferred by curator [GTRD, TRRUST]; PMID 27924024, 29087512, 15511642, 11562751
- Tesc: inferred by curator [TRRUST]; PMID 29087512, 20540995
- Tfap2c: chromatin immunoprecipitation assay, inferred by curator [GTRD, TRRUST]; PMID 29087512, 27924024, 12801994
- Tgfb3: chromatin immunoprecipitation assay, inferred by curator [GTRD, TRED]; inferred by curator [TRED]; PMID 27924024, 17202159
- Tgfbr2: chromatin immunoprecipitation assay, inferred by curator [GTRD, TRRUST]; PMID 27924024, 29087512, 12840808, 10766860
- Tgm1: inferred by curator [TRED, TRRUST]; PMID 17202159, 29087512, 15061870
- Thra (thyroid hormone receptor alpha): chromatin immunoprecipitation assay, inferred by curator [GTRD, TRRUST]; PMID 29087512, 27924024, 14715929
- Thy1: chromatin immunoprecipitation assay, inferred by curator [GTRD, TRED]; PMID 27924024, 17202159
- Timp3: chromatin immunoprecipitation assay, inferred by curator [GTRD, TRRUST]; PMID 29087512, 27924024, 20056610
- Tk1: chromatin immunoprecipitation assay, inferred by curator [GTRD, TRED]; PMID 27924024, 17202159
- Tlr2: inferred by curator [TRRUST]; PMID 29087512, 11739511
- Tnf: inferred by curator [TRRUST]; PMID 20221720, 12509451, 29087512
- Tnfaip3 (tumor necrosis factor, alpha-induced protein 3): chromatin immunoprecipitation assay, inferred by curator [GTRD, TRRUST]; PMID 15843561, 29087512, 27924024
- Tnfrsf10b: chromatin immunoprecipitation assay, inferred by curator [GTRD, TRED]; PMID 27924024, 17202159
- Tnfrsf8 (tumor necrosis factor receptor superfamily, member 8): inferred by curator [TRED]; PMID 17202159
- Tnfsf11: inferred by curator [TRRUST]; PMID 16052479, 29087512
- Tnfsf15: inferred by curator [TRED]; PMID 17202159
- Tnk1 (tyrosine kinase, non-receptor, 1): chromatin immunoprecipitation assay, inferred by curator [GTRD, TRRUST]; PMID 27924024, 29087512, 19481140
- Tpt1: chromatin immunoprecipitation assay, inferred by curator [GTRD, TRRUST]; PMID 21858218, 14755691, 11997040, 27924024, 29087512
- Trf: inferred by curator [TRRUST]; PMID 8548503, 29087512
- Tspo: chromatin immunoprecipitation assay, inferred by curator [GTRD, TRRUST]; PMID 17402746, 29087512, 27924024
- Txlng: chromatin immunoprecipitation assay, inferred by curator [GTRD, TRRUST]; PMID 29087512, 27924024, 23463631
- Tyms: chromatin immunoprecipitation assay, inferred by curator [GTRD, TRED, TRRUST]; PMID 17202159, 9218479, 29087512, 27924024
- Ucp2: chromatin immunoprecipitation assay, inferred by curator [GTRD, TRED, TRRUST]; PMID 17202159, 11150307, 29087512, 27924024
- Ucp3: inferred by curator [TRRUST]; PMID 24391766, 29087512
- Ugcg: chromatin immunoprecipitation assay, inferred by curator [GTRD, TRED]; PMID 27924024, 17202159
- Vdr: chromatin immunoprecipitation assay, inferred by curator [GTRD, TRED]; PMID 27924024, 17202159
- Vegfa: chromatin immunoprecipitation assay, inferred by curator [GTRD, TRRUST]; PMID 14662796, 10910082, 16835303, 11191053, 12119294, 29087512 and 4 more
- Vim: chromatin immunoprecipitation assay, inferred by curator [GTRD, TRED]; PMID 27924024, 17202159
- Wnt9a: chromatin immunoprecipitation assay, inferred by curator [GTRD, TRRUST]; PMID 24778176, 29087512, 27924024
- Yy1: chromatin immunoprecipitation assay, inferred by curator [GTRD, TRED]; PMID 27924024, 17202159
- Zbtb14: chromatin immunoprecipitation assay, inferred by curator [GTRD, TRRUST]; PMID 9618270, 29087512, 27924024
- Zfp354c: chromatin immunoprecipitation assay, inferred by curator [GTRD, TRED]; PMID 27924024, 17202159
